Phenotype: hyperactivity (part 1 of 2)
Species: Mus musculus
Database: Mouse Genome Informatics, Mammalian Phenotype annotations of single-gene genotypes
Description: general restlessness or excessive movement; more frequent movement from one place to another or having an increased state of activity
Identifier: MP:0001399
Synonyms: hyperactive; increased physical activity
Parent terms: is a abnormal voluntary movement
Child terms with annotated genes: increased vertical activity (255); induced hyperactivity (48); increased locomotor activity (183)

Genes whose perturbation gives this phenotype (989):
- 1700010I14Rik (RIKEN cDNA 1700010I14 gene): 1700010I14Rik<tm2b(KOMP)Wtsi>/1700010I14Rik<tm2b(KOMP)Wtsi>
- Aacs: Aacs<em1(IMPC)J>/Aacs<em1(IMPC)J>
- Aadat: Aadat<tm1Tag>/Aadat<tm1Tag> PMID:15282294
- Aak1: Aak1<tm1b(EUCOMM)Hmgu>/Aak1<tm1b(EUCOMM)Hmgu>
- Aatf: Aatf<em1(IMPC)J>/Aatf<+>
- Abca2: Abca2<em1(IMPC)J>/Abca2<em1(IMPC)J>
- Abcd2: Abcd2<tm1Apuj>/Abcd2<tm1Apuj> PMID:16223892
- Abhd12: Abhd12<tm1Crv>/Abhd12<tm1Crv> PMID:23297193
- Abhd8: Abhd8<tm1b(EUCOMM)Wtsi>/Abhd8<tm1b(EUCOMM)Wtsi>
- Acadsb: Acadsb<em1(IMPC)J>/Acadsb<em1(IMPC)J>
- Ace (angiotensin I converting enzyme): Ace<tm1.1(KOMP)Vlcg>/Ace<+>
- Acer1: Acer1<tm1a(EUCOMM)Wtsi>/Acer1<tm1a(EUCOMM)Wtsi> PMID:27126290
- Ackr5: Gpr182<tm2b(KOMP)Wtsi>/Gpr182<tm2b(KOMP)Wtsi>
- Acot13: Acot13<tm1Deco>/Acot13<tm1Deco> PMID:24072708
- Acsf2: Acsf2<tm1.1(KOMP)Vlcg>/Acsf2<tm1.1(KOMP)Vlcg>
- Actl6b: Actl6b<tm1Grc>/Actl6b<tm1Grc> PMID:17920018; Actl6b<em1(IMPC)J>/Actl6b<+>
- Actr8: Actr8<tm1.1(KOMP)Vlcg>/Actr8<+>
- Actrt3 (actin related protein T3): Actrt3<tm1.1(KOMP)Vlcg>/Actrt3<tm1.1(KOMP)Vlcg>
- Adad2: Adad2<em1(IMPC)J>/Adad2<em1(IMPC)J>
- Adam20: Adam20<tm1b(EUCOMM)Hmgu>/Adam20<tm1b(EUCOMM)Hmgu>
- Adck2: Adck2<tm1.1(KOMP)Vlcg>/Adck2<tm1.1(KOMP)Vlcg>
- Adck5: Adck5<tm1.1(KOMP)Vlcg>/Adck5<tm1.1(KOMP)Vlcg>
- Adcy1: Adcy1<tm1b(EUCOMM)Wtsi>/Adcy1<tm1b(EUCOMM)Wtsi>
- Adcy3: Adcy3<Jll>/Adcy3<+> PMID:25329148
- Adcyap1: Adcyap1<tm1Aba>/Adcyap1<tm1Aba> PMID:11687615
- Adgrb2: Adgrb2<tm1b(KOMP)Mbp>/Adgrb2<tm1b(KOMP)Mbp>
- Adgrl3: Adgrl3<Gt(S17-5H1)Sor>/Adgrl3<Gt(S17-5H1)Sor> PMID:22575564
- Adgrv1: Adgrv1<tm1.1(KOMP)Vlcg>/Adgrv1<tm1.1(KOMP)Vlcg>
- Adnp2: Adnp2<em3(IMPC)Tcp>/Adnp2<em3(IMPC)Tcp>
- Adprm: Adprm<tm1b(EUCOMM)Hmgu>/Adprm<tm1b(EUCOMM)Hmgu>
- Adra2a: Adra2a<tm1.1(KOMP)Vlcg>/Adra2a<tm1.1(KOMP)Vlcg>
- Afg1l: Afg1l<em1(IMPC)Kmpc>/Afg1l<em1(IMPC)Kmpc>
- Afmid: Afmid<tm1b(EUCOMM)Wtsi>/Afmid<tm1b(EUCOMM)Wtsi> PMID:26432886; Afmid<em1Llp>/Afmid<em1Llp>
- ag: ag/ag
- Ago1: Ago1<tm1a(KOMP)Wtsi>/Ago1<tm1a(KOMP)Wtsi>
- Agrp: Agrp<tm1Mws>/Agrp<tm1Mws> PMID:16330327
- Ajap1: Ajap1<tm1b(EUCOMM)Hmgu>/Ajap1<tm1b(EUCOMM)Hmgu>
- Ak4 (adenylate kinase 4): Ak4<em1(IMPC)Kmpc>/Ak4<em1(IMPC)Kmpc>
- Akr1d1: Akr1d1<tm1.1(KOMP)Vlcg>/Akr1d1<tm1.1(KOMP)Vlcg>
- Akt1: Akt1<tm2.1Mbb>/Akt1<tm2.1Mbb> PMID:22037765
- Aktip: Aktip<tm1b(EUCOMM)Hmgu>/Aktip<tm1b(EUCOMM)Hmgu>
- Aldh1a3: Aldh1a3<tm1b(KOMP)Wtsi>/Aldh1a3<+>
- Aldoc: Aldoc<tm1.1(KOMP)Vlcg>/Aldoc<tm1.1(KOMP)Vlcg>
- Alg8: Alg8<em1(IMPC)J>/Alg8<+>
- Alkal2: Alkal2<tm1Schl>/Alkal2<tm1Schl> PMID:35412887; Alkal2<tm1a(EUCOMM)Hmgu>/Alkal2<tm1a(EUCOMM)Hmgu> PMID:35412887
- Amigo1: Amigo1<tm1.1(KOMP)Vlcg>/Amigo1<tm1.1(KOMP)Vlcg>
- Angptl1: Angptl1<tm4b(KOMP)Wtsi>/Angptl1<tm4b(KOMP)Wtsi>
- Ankfn1: Ankfn1<nmf9>/Ankfn1<nmf9> PMID:26131556
- Ankrd45: Ankrd45<em1(IMPC)J>/Ankrd45<em1(IMPC)J>
- Ankrd50: Ankrd50<em1(IMPC)Bay>/Ankrd50<em1(IMPC)Bay>
- Ano2: Ano2<em1(IMPC)Ccpcz>/Ano2<em1(IMPC)Ccpcz>
- Ano4: Ano4<em1(IMPC)Kmpc>/Ano4<em1(IMPC)Kmpc>
- Ano8: Ano8<em1(IMPC)J>/Ano8<+>
- Antkmt: Antkmt<tm1.1(KOMP)Vlcg>/Antkmt<tm1.1(KOMP)Vlcg>
- anx: anx/anx PMID:6595305; anx/anx
- Ap1g1: Ap1g1<tm1b(EUCOMM)Hmgu>/Ap1g1<+>
- Ap2a1: Ap2a1<em1(IMPC)J>/Ap2a1<em1(IMPC)J>
- Ap2b1: Ap2b1<mpc187H>/Ap2b1<mpc187H> PMID:27534441
- Ap3b2: Ap3b2<tm1Bur>/Ap3b2<tm1Bur> PMID:15537701; Ap3b2<m1J>/Ap3b2<m1J>
- Ap3d1: Ap3d1<mh>/Ap3d1<mh> PMID:4448900; Ap3d1<mh-2J>/Ap3d1<mh-2J> PMID:12647238
- Ap3s2: Ap3s2<tm1b(EUCOMM)Hmgu>/Ap3s2<tm1b(EUCOMM)Hmgu>
- Ap4e1: Ap4e1<tm1b(KOMP)Wtsi>/Ap4e1<tm1b(KOMP)Wtsi>
- Apaf1: Apaf1<tm1Her>/Apaf1<tm1Her> PMID:10656767
- Aph1a: Aph1a<tm1b(KOMP)Mbp>/Aph1a<+>
- Apo: Apo/Apo<+>
- Apobec1: Apobec1<em1(IMPC)Ccpcz>/Apobec1<em1(IMPC)Ccpcz>
- Appl1: Appl1<Gt(RRS819)Byg>/Appl1<Gt(RRS819)Byg> PMID:24813896
- Arap3: Arap3<em1(IMPC)J>/Arap3<em1(IMPC)J>
- Arel1: Arel1<tm1b(EUCOMM)Hmgu>/Arel1<tm1b(EUCOMM)Hmgu>
- Arhgef11: Arhgef11<tm1.1Mak>/Arhgef11<tm1.1Mak> PMID:26512886
- Arhgef33: Arhgef33<em1(IMPC)Tcp>/Arhgef33<em1(IMPC)Tcp>
- Arid4b: Arid4b<tm1b(EUCOMM)Wtsi>/Arid4b<+>
- Arih1: Arih1<em1(IMPC)Tcp>/Arih1<+>
- Arl6ip1: Arl6ip1<tm1b(EUCOMM)Hmgu>/Arl6ip1<tm1b(EUCOMM)Hmgu>
- Arrdc3: Arrdc3<Gt(CSE151)Byg>/Arrdc3<+> PMID:21982743
- Arsa: Arsa<tm1Gie>/Arsa<tm1Gie> PMID:11430883
- Arv1: Arv1<tm1.2Radr>/Arv1<tm1.2Radr> PMID:26479315; Arv1<em1(IMPC)J>/Arv1<em1(IMPC)J>
- Arvcf: Arvcf<tm1a(EUCOMM)Wtsi>/Arvcf<tm1a(EUCOMM)Wtsi>
- Arx: Arx<tm3Kki>/Y PMID:19605412; Arx<tm4Kki>/Y PMID:19605412
- Aspa: Aspa<deaf14>/Aspa<deaf14> PMID:24682784; Aspa<tm1b(EUCOMM)Wtsi>/Aspa<tm1b(EUCOMM)Wtsi>
- Atad2b: Atad2b<tm1b(EUCOMM)Hmgu>/Atad2b<tm1b(EUCOMM)Hmgu>
- Atf2: Atf2<tm1Glm>/Atf2<tm1Glm> PMID:8538792
- Atp1a3: Atp1a3<tm1Ling>/Atp1a3<+> PMID:17234593; Atp1a3<tm1.1Kwk>/Atp1a3<+> PMID:23652595; Atp1a3<tm1b(EUCOMM)Hmgu>/Atp1a3<+>; 2 more
- Atp1b3: Atp1b3<em1(IMPC)Bay>/Atp1b3<+>
- Atp2b3 (ATPase, Ca++ transporting, plasma membrane 3): Atp2b3<em1(IMPC)J>/Atp2b3<em1(IMPC)J>
- Atp6v0b (ATPase, H+ transporting, lysosomal V0 subunit B): Atp6v0b<em1(IMPC)J>/Atp6v0b<+>
- Atp6v1g2: Atp6v1g2<em1(IMPC)Rbrc>/Atp6v1g2<em1(IMPC)Rbrc>
- Atp9a: Atp9a<tm1b(EUCOMM)Hmgu>/Atp9a<tm1b(EUCOMM)Hmgu>; Atp9a<em1Bcgen>/Atp9a<em1Bcgen> PMID:36604604
- Atxn2: Atxn2<tm1.1Aub>/Atxn2<tm1.1Aub> PMID:18250099
- AU021092: AU021092<tm1b(KOMP)Wtsi>/AU021092<+>
- AU040320: AU040320<em1(IMPC)J>/AU040320<em1(IMPC)J>
- B3galt2: B3galt2<tm1.1(KOMP)Vlcg>/B3galt2<+>
- B4gat1: B4gat1<tm1.1(KOMP)Vlcg>/B4gat1<+>
- Bace1: Bace1<tm1Psa>/Bace1<tm1Psa> PMID:15987683
- Bach2: Bach2<tm1b(EUCOMM)Wtsi>/Bach2<tm1b(EUCOMM)Wtsi>
- Basp1: Basp1<tm1Crni>/Basp1<tm1Crni> PMID:10871284
- Bbs4: Bbs4<tm1b(EUCOMM)Hmgu>/Bbs4<+>
- Bcl9 (B cell CLL/lymphoma 9): Bcl9<em1(IMPC)Bay>/Bcl9<+>
- Bclaf1: Bclaf1<tm1b(EUCOMM)Wtsi>/Bclaf1<+>
- Bdnf: Bdnf<tm1Gdy>/Bdnf<tm1Gdy> PMID:7746324; Bdnf<tm1Jae>/Bdnf<tm1Jae> PMID:8139657
- Bex6: Bex6<tm1.1(KOMP)Vlcg>/Bex6<tm1.1(KOMP)Vlcg>
- Bloc1s6: Bloc1s6<em1(IMPC)Mbp>/Bloc1s6<em1(IMPC)Mbp>
- Bmp4: Bmp4<tm1b(EUCOMM)Hmgu>/Bmp4<+>
- Bola1: Bola1<tm1.1(KOMP)Vlcg>/Bola1<tm1.1(KOMP)Vlcg>
- Borcs7: Borcs7<Q87X>/Borcs7<Q87X> PMID:30067980
- Braf: Braf<tm1Bbd>/Braf<+> PMID:21383153
- Brca1: Brca1<tm5.1Cxd>/Brca1<tm5.1Cxd> PMID:19996295
- Brinp1: Brinp1<tm1.1Pib>/Brinp1<tm1.1Pib> PMID:27042284
- Brinp2: Brinp2<em1(IMPC)Wtsi>/Brinp2<em1(IMPC)Wtsi>
- Brip1: Brip1<em1(IMPC)J>/Brip1<em1(IMPC)J>
- Btbd7: Btbd7<em1(IMPC)Ccpcz>/Btbd7<em1(IMPC)Ccpcz>
- Btg2: Btg2<tm1b(KOMP)Mbp>/Btg2<tm1b(KOMP)Mbp>
- Bzw1: Bzw1<em1(IMPC)J>/Bzw1<em1(IMPC)J>
- Bzw2: Bzw2<tm1b(KOMP)Mbp>/Bzw2<tm1b(KOMP)Mbp>
- C1ql3: C1ql3<tm1.2Sud>/C1ql3<tm1.2Sud> PMID:27478018; C1ql3<tm1.2Sud>/C1ql3<+> PMID:27478018
- C1qtnf1: C1qtnf1<tm1Lex>/C1qtnf1<tm1Lex> PMID:27555298
- C2cd3: C2cd3<em1(IMPC)Tcp>/C2cd3<+>
- C7: C7<em1(IMPC)J>/C7<em1(IMPC)J>
- Cabp4: Cabp4<tm1.1(KOMP)Vlcg>/Cabp4<tm1.1(KOMP)Vlcg>
- Cacna1b: Cacna1b<tm1Ksw>/Cacna1b<tm1Ksw> PMID:12890773; Cacna1b<tm1b(KOMP)Wtsi>/Cacna1b<tm1b(KOMP)Wtsi>
- Cacna1f: Cacna1f<tm1.1(KOMP)Vlcg>/Cacna1f<tm1.1(KOMP)Vlcg>
- Cacna1g: Cacna1g<tm1Dgen>/Cacna1g<tm1Dgen> PMID:19451696
- Cacna2d3: Cacna2d3<tm1Dgen>/Cacna2d3<tm1Dgen>
- Cacna2d4: Cacna2d4<em1(IMPC)J>/Cacna2d4<em1(IMPC)J>
- Cacng2: Cacng2<stg>/Cacng2<stg> PMID:15283975
- Cadps2: Cadps2<tm1Tfr>/Cadps2<tm1Tfr> PMID:17380209
- Calm1: Calm1<em1Gkim>/Calm1<em1Gkim> PMID:30322141
- Camk2a: Camk2a<tm1.1Oyam>/Camk2a<tm1.1Oyam> PMID:19515929; Camk2a<tm1.1Oyam>/Camk2a<+> PMID:19515929; Camk2a<m1Btlr>/Camk2a<m1Btlr>; 1 more
- Camk2b (calcium/calmodulin-dependent protein kinase II, beta): Camk2b<tm1b(EUCOMM)Hmgu>/Camk2b<+>
- Capn10: Capn10<tm1b(EUCOMM)Wtsi>/Capn10<tm1b(EUCOMM)Wtsi>
- Cbarp: Cbarp<tm2e.1(EUCOMM)Hmgu>/Cbarp<tm2e.1(EUCOMM)Hmgu>
- Cbx4: Cbx4<tm1.1(KOMP)Vlcg>/Cbx4<+>
- Ccdc120: Ccdc120<tm1.1(KOMP)Vlcg>/Ccdc120<tm1.1(KOMP)Vlcg>
- Ccdc124: Ccdc124<tm1b(KOMP)Wtsi>/Ccdc124<tm1b(KOMP)Wtsi>
- Ccdc28a: Ccdc28a<tm3b(EUCOMM)Wtsi>/Ccdc28a<tm3b(EUCOMM)Wtsi>
- Ccdc7a: Ccdc7a<Tg(Prnp-Sirt1)10Imai>/? PMID:20668205
- Ccdc90b: Ccdc90b<em1(IMPC)J>/Ccdc90b<em1(IMPC)J>
- Cchcr1: Cchcr1<em1(IMPC)J>/Cchcr1<em1(IMPC)J>
- Cckar: Cckar<tm1Kym>/Cckar<tm1Kym> PMID:12459512
- Cckbr: Cckbr<tm1Tom>/Cckbr<tm1Tom> PMID:11682252; Cckbr<tm1Tom>/Cckbr<tm1Tom> PMID:11403953
- Ccl26 (C-C motif chemokine ligand 26): Ccl26<tm1.1(KOMP)Vlcg>/Ccl26<tm1.1(KOMP)Vlcg>
- Ccnd2: Ccnd2<tm1b(KOMP)Mbp>/Ccnd2<tm1b(KOMP)Mbp>
- Ccny: Ccny<tm1.1Smoc>/Ccny<tm1.1Smoc> PMID:26161966
- Ccr6: Ccr6<tm1.1(KOMP)Vlcg>/Ccr6<tm1.1(KOMP)Vlcg>
- Ccsap: Ccsap<em1(IMPC)J>/Ccsap<em1(IMPC)J>
- Cd276: Cd276<tm2b(EUCOMM)Hmgu>/Cd276<tm2b(EUCOMM)Hmgu>
- Cdc37: Cdc37<em1(IMPC)J>/Cdc37<+>
- Cdc37l1: Cdc37l1<em1(IMPC)J>/Cdc37l1<em1(IMPC)J>
- Cdh11: Cdh11<em1(IMPC)Mbp>/Cdh11<em1(IMPC)Mbp>
- Cdh13: Cdh13<tm1b(EUCOMM)Hmgu>/Cdh13<tm1b(EUCOMM)Hmgu>
- Cdh18: Cdh18<em1(IMPC)J>/Cdh18<em1(IMPC)J>
- Cdh2: Cdh2<em1Obir>/Cdh2<em1Obir> PMID:34702855; Cdh2<em2Obir>/Cdh2<em2Obir> PMID:34702855
- Cdh23: Cdh23<v-Alb>/Cdh23<v-Alb> PMID:9021139; Cdh23<v-7J>/Cdh23<v-7J>; Cdh23<v-4J>/Cdh23<v-4J>; 1 more
- Cdip1: Cdip1<tm1.1(KOMP)Vlcg>/Cdip1<+>
- Cdk17: Cdk17<em1(IMPC)J>/Cdk17<+>
- Cdk2ap2: Cdk2ap2<em1(IMPC)J>/Cdk2ap2<em1(IMPC)J>
- Cdk4: Cdk4<tm1Bbd>/Cdk4<tm1Bbd> PMID:10319860
- Cdk5r1: Cdk5r1<tm1Lht>/Cdk5r1<tm1Lht> PMID:20832057
- Cdkl5 (cyclin dependent kinase like 5): Cdkl5<tm1.1Joez>/Y PMID:23236174
- Celf4: Celf4<Ff>/Celf4<+> PMID:17677002
- Cenpo: Cenpo<tm1b(KOMP)Mbp>/Cenpo<+>
- Cers1: Cers1<fln>/Cers1<fln> PMID:21625621
- Ces1d: Ces1d<tm1Reli>/Ces1d<tm1Reli> PMID:20197051
- Ces1g: Ces1g<tm1Reli>/Ces1g<tm1Reli> PMID:22806626
- Ces5a: Ces5a<em1(IMPC)J>/Ces5a<em1(IMPC)J>
- Cfap69: Cfap69<tm1b(KOMP)Wtsi>/Cfap69<tm1b(KOMP)Wtsi>
- Chat: Chat/Slc18a3<tm1Vpra>/Chat/Slc18a3<tm1Vpra> PMID:21423695; Chat/Slc18a3<tm1Vpra>/Chat/Slc18a3<tm1.1Vpra> PMID:21423695
- Chd3: Chd3<em1(IMPC)J>/Chd3<em1(IMPC)J>
- Chd7: Chd7<Whi>/Chd7<+> PMID:15916118; Chd7<Gt(S20-7E1)Sor>/Chd7<+> PMID:17334657; Chd7<Coa1>/Chd7<+> PMID:22658483; 1 more
- Chn1: Chn1<tm1.1(KOMP)Vlcg>/Chn1<tm1.1(KOMP)Vlcg>
- Chrd: Chrd<tm1Emdr>/Chrd<tm1Emdr> PMID:17634368
- Chrdl1: Chrdl1<em1(IMPC)H>/Chrdl1<em1(IMPC)H>; Chrdl1<em1(IMPC)H>/Y
- Chrm4: Chrm4<tm1b(EUCOMM)Hmgu>/Chrm4<tm1b(EUCOMM)Hmgu>
- Chrnb2: Chrnb2<tm1.1Cont>/Chrnb2<+> PMID:20603624
- Chrnb3: Chrnb3<tm1Sfh>/Chrnb3<tm1Sfh> PMID:14657161
- Chtf18: Chtf18<tm1b(KOMP)Wtsi>/Chtf18<+>
- Cic: Cic<tm1b(KOMP)Wtsi>/Cic<+> PMID:28288114
- cir (circling): cir/cir PMID:11924819
- Ciz1: Ciz1<Gt(IST13830B6)Tigm>/Ciz1<Gt(IST13830B6)Tigm> PMID:27163549
- ckr: ckr/ckr PMID:14709346
- Clasp1: Clasp1<em1(IMPC)Mbp>/Clasp1<+>
- Clcn3: Clcn3<tm1Suc>/Clcn3<tm1Suc> PMID:12059962
- Cldn11: Cldn11<em1(IMPC)H>/Cldn11<em1(IMPC)H>
- Cldn12: Cldn12<tm1b(EUCOMM)Wtsi>/Cldn12<tm1b(EUCOMM)Wtsi>
- Clec3a: Clec3a<em1(IMPC)J>/Clec3a<em1(IMPC)J>
- Clic5: Clic5<jbg>/Clic5<jbg> PMID:20357015
- Clk2: Clk2<em1(IMPC)Bay>/Clk2<em1(IMPC)Bay>
- Clock: Clock<m1Jt>/Clock<m1Jt> PMID:12882315; Clock<m1Jt>/Clock<m1Jt> PMID:15967985; Clock<m1Jt>/Clock<m1Jt> PMID:16732766
- Clptm1l (CLPTM1-like): Clptm1l<em1(IMPC)J>/Clptm1l<em1(IMPC)J>
- Cm: Cm/+ PMID:12759129
- Cnih2 (cornichon family AMPA receptor auxiliary protein 2): Cnih2<tm1b(KOMP)Wtsi>/Cnih2<tm1b(KOMP)Wtsi>
- Cnot10: Cnot10<em1(IMPC)J>/Cnot10<+>
- Cnot12: Tnks1bp1<em1(IMPC)J>/Tnks1bp1<em1(IMPC)J>
- Cnot3: Cnot3<em1(IMPC)Rbrc>/Cnot3<+>
- Cnr1: Cnr1<tm1Map>/Cnr1<tm1Map> PMID:9888857; Cnr1<tm1.1(KOMP)Vlcg>/Cnr1<+>
- Cog4: Cog4<em1(IMPC)Bay>/Cog4<+>
- Col18a1: Col18a1<tm1.1(KOMP)Vlcg>/Col18a1<tm1.1(KOMP)Vlcg>
- Colec12: Colec12<em1(IMPC)Mbp>/Colec12<em1(IMPC)Mbp>
- Comt: Comt<tm1b(EUCOMM)Wtsi>/Comt<tm1b(EUCOMM)Wtsi>
- Cops7a (COP9 signalosome subunit 7A): Cops7a<tm1b(KOMP)Mbp>/Cops7a<tm1b(KOMP)Mbp>
- Coro1a: Coro1a<tm1.1(KOMP)Vlcg>/Coro1a<tm1.1(KOMP)Vlcg>
- cosa: cosa/cosa PMID:11769544
- Cpe (carboxypeptidase E): Cpe<tm1b(EUCOMM)Hmgu>/Cpe<tm1b(EUCOMM)Hmgu>
- Cracd: Cracd<em1(IMPC)J>/Cracd<em1(IMPC)J>; Cracd<em1(IMPC)J>/Cracd<+>
- Creb3: Creb3<tm1.1(KOMP)Vlcg>/Creb3<+>
- Crebrf: Crebrf<Gt(YHD319)Byg>/Crebrf<Gt(YHD319)Byg> PMID:23071095
- Crem: Crem<tm1Saco>/Crem<tm1Saco> PMID:10570204
- Crsl: Crsl/Crsl<+> PMID:15916118
- Cryba4: Cryba4<em1(IMPC)Bay>/Cryba4<em1(IMPC)Bay>
- Cryzl1: Cryzl1<em1(IMPC)Bay>/Cryzl1<em1(IMPC)Bay>
- Csnk1g1: Csnk1g1<em1(IMPC)J>/Csnk1g1<em1(IMPC)J>
- Cstb: Cstb<tm1b(EUCOMM)Wtsi>/Cstb<tm1b(EUCOMM)Wtsi>
- Ctdsp1: Ctdsp1<tm1b(EUCOMM)Wtsi>/Ctdsp1<tm1b(EUCOMM)Wtsi>
- Cul3: Cul3<em1Limi>/Cul3<+> PMID:33727673
- Cxcl2: Cxcl2<em1(IMPC)J>/Cxcl2<em1(IMPC)J>
- Cxcl5: Cxcl5<em1(IMPC)Kmpc>/Cxcl5<em1(IMPC)Kmpc>
- Cxxc4: Cxxc4<em1(IMPC)J>/Cxxc4<em1(IMPC)J>
- Cyb5d1: Cyb5d1<tm1.1(KOMP)Vlcg>/Cyb5d1<tm1.1(KOMP)Vlcg>
- Cyfip2: Cyfip2<tm1(KOMP)Vlcg>/Cyfip2<+> PMID:25432536
- Cyp4v3: Cyp4v3<em1(IMPC)Mbp>/Cyp4v3<em1(IMPC)Mbp>
- Cystm1: Cystm1<tm1b(EUCOMM)Hmgu>/Cystm1<tm1b(EUCOMM)Hmgu>
- Dapk3: Dapk3<tm1b(EUCOMM)Hmgu>/Dapk3<+>
- Dbn1: Dbn1<em1(IMPC)Bay>/Dbn1<em1(IMPC)Bay>
- Dcaf10: Dcaf10<tm1.1(KOMP)Vlcg>/Dcaf10<tm1.1(KOMP)Vlcg>
- Dcaf5: Dcaf5<em1(IMPC)Ccpcz>/Dcaf5<em1(IMPC)Ccpcz>
- Ddb1: Ddb1<em1(IMPC)Ccpcz>/Ddb1<+>
- Ddr1: Ddr1<tm1b(EUCOMM)Hmgu>/Ddr1<+>
- Defb1: Defb1<em1(IMPC)Mbp>/Defb1<em1(IMPC)Mbp>
- Del(16Dgcr2-Hira)3Aam: Del(16Dgcr2-Hira)3Aam/+ PMID:18469815
- Dema1: 1700093K21Rik<em1(IMPC)J>/1700093K21Rik<em1(IMPC)J>
- Dgat1: Dgat1<tm1Far>/Dgat1<tm1Far> PMID:10802663
- Dgkb: Dgkb<em1(IMPC)J>/Dgkb<em1(IMPC)J>
- Dgke: Dgke<em1(IMPC)Tcp>/Dgke<em1(IMPC)Tcp>
- Dgkh: Dgkh<tm1Skne>/Dgkh<tm1Skne> PMID:27167678
- Dipk1c: Dipk1c<em1Yxy>/Dipk1c<em1Yxy> PMID:35858575
- Disc1: Disc1<em1(IMPC)Mbp>/Disc1<em1(IMPC)Mbp>
- Dkk3: Dkk3<tm1Cni>/Dkk3<tm1Cni> PMID:16508007
- Dlgap1: Dlgap1<em1(IMPC)Tcp>/Dlgap1<em1(IMPC)Tcp>
- Dll1: Dll1<m1Mhda>/Dll1<+> PMID:19562077
- Dmbx1: Dmbx1<tm1Sse>/Dmbx1<tm1Sse> PMID:17873059
- Dmwd: Dmwd<em1(IMPC)J>/Dmwd<em1(IMPC)J>
- Dnaaf4 (dynein axonemal assembly factor 4): Dnaaf4<tm1b(EUCOMM)Hmgu>/Dnaaf4<+>
- Dnah2: Dnah2<em1(IMPC)Tcp>/Dnah2<em1(IMPC)Tcp>
- Dnaja1: Dnaja1<tm1.1(KOMP)Vlcg>/Dnaja1<+>
- Dnajb5: Dnajb5<em1(IMPC)J>/Dnajb5<em1(IMPC)J>
- Dnajb9: Dnajb9<Gt(KST256)Byg>/Dnajb9<Gt(KST256)Byg> PMID:24336520
- Dnajc28: Dnajc28<tm1.1(KOMP)Vlcg>/Dnajc28<+>
- Dnase1l2: Dnase1l2<em1(IMPC)J>/Dnase1l2<em1(IMPC)J>
- Dpf1: Dpf1<tm1.1(KOMP)Vlcg>/Dpf1<tm1.1(KOMP)Vlcg>
- Dpyd: Dpyd<tm1b(KOMP)Wtsi>/Dpyd<tm1b(KOMP)Wtsi>
- Drd1: Drd1<tm1Stl>/Drd1<tm1Stl> PMID:7954836; Drd1<tm1Stl>/Drd1<tm1Stl> PMID:8001143
- Drd3: Drd3<tm1Stl>/Drd3<tm1Stl> PMID:9354330; Drd3<tm1Dac>/Drd3<tm1Dac> PMID:8700864; Drd3<tm1Dac>/Drd3<+> PMID:11864730
- Dsc3: Dsc3<tm1b(EUCOMM)Wtsi>/Dsc3<+>
- Dscaml1: Dscaml1<em1(IMPC)Bay>/Dscaml1<em1(IMPC)Bay>
- Dtx3l: Dtx3l<em1(IMPC)H>/Dtx3l<em1(IMPC)H>
- Dusp15: Dusp15<em1(IMPC)J>/Dusp15<em1(IMPC)J>
- Dusp18: Dusp18<em1(IMPC)J>/Dusp18<em1(IMPC)J>
- Dusp29: Dusp29<em1(IMPC)J>/Dusp29<em1(IMPC)J>
- Dync1li2: Dync1li2<em1(IMPC)J>/Dync1li2<+>
- Dzip1l: Dzip1l<em1(IMPC)J>/Dzip1l<+>
- E130114P18Rik: E130114P18Rik<em1(IMPC)J>/E130114P18Rik<em1(IMPC)J>
- Ecpas: Ecpas<em1(IMPC)J>/Ecpas<em1(IMPC)J>
- Eef1b2: Eef1b2<em1(IMPC)J>/Eef1b2<+>; Eef1b2<em1(IMPC)J>/Eef1b2<em1(IMPC)J>
- Efna2: Efna2<tm1.1(KOMP)Vlcg>/Efna2<tm1.1(KOMP)Vlcg>
- Efna5: Efna5<tm1b(EUCOMM)Wtsi>/Efna5<tm1b(EUCOMM)Wtsi>
- Efr3b: Efr3b<em1(IMPC)Mbp>/Efr3b<em1(IMPC)Mbp>
- Egfem1: Egfem1<em1(IMPC)J>/Egfem1<em1(IMPC)J>
- Egfl8: Egfl8<tm1.1(KOMP)Vlcg>/Egfl8<tm1.1(KOMP)Vlcg>
- Ehmt2: Ehmt2<tm1.1(KOMP)Mbp>/Ehmt2<+>
- Eid2 (EP300 interacting inhibitor of differentiation 2): Eid2<em1(IMPC)J>/Eid2<em1(IMPC)J>
- Eif1b: Eif1b<tm1.1(KOMP)Vlcg>/Eif1b<tm1.1(KOMP)Vlcg>
- Eif2s2: Eif2s2<em3(IMPC)Bay>/Eif2s2<+>
- Eif4a2: Eif4a2<em1(IMPC)J>/Eif4a2<em1(IMPC)J>
- Eif4g2: Eif4g2<tm1b(KOMP)Wtsi>/Eif4g2<+>
- Elavl4 (ELAV like RNA binding protein 4): Elavl4<em1(IMPC)H>/Elavl4<em1(IMPC)H>
- Elfn1: Elfn1<tm1(KOMP)Vlcg>/Elfn1<tm1(KOMP)Vlcg> PMID:24312227; Elfn1<tm1.1Jaru>/Elfn1<tm1.1Jaru> PMID:25047565; Elfn1<tm1.1(KOMP)Vlcg>/Elfn1<tm1.1(KOMP)Vlcg>
- Elfn2: Elfn2<tm1.1(KOMP)Vlcg>/Elfn2<tm1.1(KOMP)Vlcg>; Elfn2<tm1(KOMP)Vlcg>/Elfn2<tm1(KOMP)Vlcg> PMID:31485013
- Elmod1: Elmod1<tm1b(EUCOMM)Hmgu>/Elmod1<tm1b(EUCOMM)Hmgu>
- Elmod3: Elmod3<em1(IMPC)J>/Elmod3<em1(IMPC)J>
- Emilin3: Emilin3<tm1.1(KOMP)Vlcg>/Emilin3<tm1.1(KOMP)Vlcg>
- En2: En2<tm1Alj>/En2<tm1Alj> PMID:16935268
- Ensa: Ensa<em1(IMPC)J>/Ensa<em1(IMPC)J>
- Epb41l1: Epb41l1<tm1b(EUCOMM)Wtsi>/Epb41l1<tm1b(EUCOMM)Wtsi>
- Epg5: Epg5<em1(IMPC)H>/Epg5<em1(IMPC)H>
- Epha3: Epha3<em1(IMPC)Mbp>/Epha3<em1(IMPC)Mbp>
- Ephb2: Ephb2<tm1Paw>/Ephb2<tm1Paw> PMID:10839360
- Eps15l1 (EGFR pathway substrate 15-like 1): Eps15l1<em1(IMPC)J>/Eps15l1<em1(IMPC)J>
- Erap1 (endoplasmic reticulum aminopeptidase 1): Erap1<tm2b(EUCOMM)Wtsi>/Erap1<tm2b(EUCOMM)Wtsi>
- Erbb4 (erb-b2 receptor tyrosine kinase 4): Erbb4<tm1Grl>/Erbb4<+> PMID:12145742
- Esr1 (estrogen receptor 1 (alpha)): Esr1<tm1Ksk>/Esr1<tm1Ksk> PMID:9037078
- Esrp1: Esrp1<m1Btlr>/Esrp1<m1Btlr>
- Esrra: Esrra<tm1.1(KOMP)Vlcg>/Esrra<tm1.1(KOMP)Vlcg>
- Etv4: Etv4<em1(IMPC)Kmpc>/Etv4<em1(IMPC)Kmpc>
- Ewsr1: Ewsr1<tm1b(EUCOMM)Wtsi>/Ewsr1<+>
- Exoc6: Exoc6<tm1b(EUCOMM)Wtsi>/Exoc6<+>
- Fam120a: Fam120a<em1(IMPC)J>/Fam120a<em1(IMPC)J>
- Fbn2: Fbn2<em1(IMPC)Rbrc>/Fbn2<em1(IMPC)Rbrc>
- Fbxo11 (F-box protein 11): Fbxo11<tm2b(EUCOMM)Wtsi>/Fbxo11<+>
- Fbxo30: Fbxo30<tm1b(KOMP)Wtsi>/Fbxo30<+>
- Fbxo41: Fbxo41<tm1.1(KOMP)Vlcg>/Fbxo41<tm1.1(KOMP)Vlcg>
- Fdxacb1: Fdxacb1<tm1.1(KOMP)Vlcg>/Fdxacb1<tm1.1(KOMP)Vlcg>
- Fezf2: Fezf2<tm1Hibi>/Fezf2<tm1Hibi> PMID:15188439
- Fgf3: Fgf3<tm1Mrc>/Fgf3<tm1Mrc> PMID:8223243
- Fgf9 (fibroblast growth factor 9): Fgf9<tm1b(KOMP)Wtsi>/Fgf9<+>
- Fmo3: Fmo3<em1(IMPC)Mbp>/Fmo3<em1(IMPC)Mbp>
- Fmr1: Fmr1<tm1Cgr>/Y PMID:25432536; Fmr1<tm1Cgr>/Fmr1<tm1Cgr> PMID:21215802; Fmr1<tm1Cgr>/Y PMID:28218824
- Fndc4: Fndc4<tm1.1(KOMP)Vlcg>/Fndc4<tm1.1(KOMP)Vlcg>
- Fndc9: Fndc9<tm1.1(KOMP)Vlcg>/Fndc9<tm1.1(KOMP)Vlcg>
- Folh1: Folh1<tm1b(KOMP)Wtsi>/Folh1<tm1b(KOMP)Wtsi>
- Fos (Fos proto-oncogene, AP-1 transcription factor subunit): Fos<tm1Pa>/Fos<tm1Pa> PMID:1423615
- Foxe3 (forkhead box E3): Foxe3<em1(IMPC)Mbp>/Foxe3<em1(IMPC)Mbp>
- Foxi1: Foxi1<tm1Sven>/Foxi1<tm1Sven> PMID:9843211
- Foxo1: Foxo1<tm1b(EUCOMM)Wtsi>/Foxo1<+>
- Foxp1 (forkhead box P1): Foxp1<tm1b(KOMP)Wtsi>/Foxp1<+>
- Frmd5: Frmd5<tm1b(EUCOMM)Hmgu>/Frmd5<tm1b(EUCOMM)Hmgu>
- Frrs1l: Frrs1l<tm1b(EUCOMM)Hmgu>/Frrs1l<tm1b(EUCOMM)Hmgu> PMID:30692144
- Fscb: Fscb<em1(IMPC)Bay>/Fscb<em1(IMPC)Bay>
- Fscn1: Fscn1<tm1.1(KOMP)Vlcg>/Fscn1<+>
- Fto: Fto<tm1a(EUCOMM)Wtsi>/Fto<tm1a(EUCOMM)Wtsi>
- Ftsj1 (FtsJ RNA 2'-O-methyltransferase 1): Ftsj1<tm1b(EUCOMM)Wtsi>/Ftsj1<tm1b(EUCOMM)Wtsi>
- Fxr2: Fxr2<tm1Cgr>/Fxr2<tm1Cgr> PMID:11875043
- Fyco1: Fyco1<em1(IMPC)J>/Fyco1<em1(IMPC)J>
- Fzd2: Fzd2<tm1.1(KOMP)Vlcg>/Fzd2<+>
- Gabra2: Gabra2<em1(IMPC)H>/Gabra2<em1(IMPC)H>
- Gabra3: Gabra3<tm1Dgen>/Y
- Gabrb3: Gabrb3<tm1Geh>/Gabrb3<tm1Geh> PMID:9108119
- Gabrg2: Gabrg2<tm1Lusc>/Gabrg2<tm1Lusc> PMID:7644489; Gabrg2<tm1.1(Gabrg2)Wwis>/Gabrg2<tm1.1(Gabrg2)Wwis> PMID:23457547
- Gal3st1: Gal3st1<em1(IMPC)Rbrc>/Gal3st1<em1(IMPC)Rbrc>
- Galnt12: Galnt12<em1(IMPC)J>/Galnt12<em1(IMPC)J>
- Garre1: Garre1<em1(IMPC)J>/Garre1<em1(IMPC)J>
- Gena151: Gena151/Gena151<+>
- Gena187: Gena187/Gena187<+>
- Gena214: Gena214/Gena214<+>
- Gena401: Gena401/Gena401
- Gfi1 (growth factor independent 1 transcription repressor): Gfi1<tm1Sho>/Gfi1<tm1Sho> PMID:12441305
- Ghrhr: Ghrhr<tm1.1(KOMP)Vlcg>/Ghrhr<tm1.1(KOMP)Vlcg>; Ghrhr<tm1.1(KOMP)Vlcg>/Ghrhr<+>
- Git1: Git1<Gt(FHCRC-GT-S10-12C1)Sor>/Git1<Gt(FHCRC-GT-S10-12C1)Sor> PMID:21499268
- Glra1: Glra1<spd>/Glra1<spd> PMID:8062927
- Glycam1 (glycosylation dependent cell adhesion molecule 1): Glycam1<tm1.1(KOMP)Vlcg>/Glycam1<tm1.1(KOMP)Vlcg>
- Gm5447 (predicted gene 5447): Gm5447<em1(IMPC)J>/Gm5447<em1(IMPC)J>
- Gm5547 (predicted gene 5547): Gm5547<em1(IMPC)J>/Gm5547<em1(IMPC)J>
- Gmppa: Gmppa<em1(IMPC)Tcp>/Gmppa<em1(IMPC)Tcp>
- Gnao1: Gnao1<tm1Lbi>/Gnao1<tm1Lbi> PMID:9501252; Gnao1<tm1b(EUCOMM)Hmgu>/Gnao1<+>; Gnao1<em2Rneu>/Gnao1<+> PMID:31907305
- Gnas: Gnas<tm2Kel>/Gnas<+> PMID:15798190
- Gnasas1: Gnasas1<tm1.1Hju>/Gnasas1<+> PMID:20427744
- Gnb1 (guanine nucleotide binding protein (G protein), beta 1): Gnb1<em1(IMPC)Bay>/Gnb1<+>
- Gnb1l: Rtl10<em1(IMPC)J>/Rtl10<em1(IMPC)J>
- Gnb2: Gnb2<em1(IMPC)J>/Gnb2<em1(IMPC)J>
- Gnb4: Gnb4<em1(IMPC)H>/Gnb4<em1(IMPC)H>
- Gnpat (glyceronephosphate O-acyltransferase): Gnpat<tm1Just>/Gnpat<tm1Just> PMID:31412538
- Gpat3: Gpat3<tm1Reg>/Gpat3<tm1Reg> PMID:24714397
- Gpd1l: Gpd1l<em1(IMPC)J>/Gpd1l<em1(IMPC)J>
- Gpr135: Gpr135<em1(IMPC)J>/Gpr135<em1(IMPC)J>
- Gpr137: Gpr137<em1(IMPC)J>/Gpr137<em1(IMPC)J>
- Gpr153: Gpr153<em1(IMPC)J>/Gpr153<em1(IMPC)J>
- Gpr173: Gpr173<em1(IMPC)Bay>/Y
- Gpr21: Gpr21<tm1Dgen>/Gpr21<tm1Dgen> PMID:22155242
- Gpr22: Gpr22<tm1b(KOMP)Wtsi>/Gpr22<tm1b(KOMP)Wtsi>
- Gpr50: Gpr50<tm1Dgen>/Gpr50<tm1Dgen> PMID:17957037
- Gpr61: Gpr61<em1(IMPC)Bay>/Gpr61<em1(IMPC)Bay>
- Gpr83: Gpr83<tm1.2Lex>/Gpr83<tm1.2Lex> PMID:23088626
- Gpr88: Gpr88<tm1.1(cre/GFP)Rpa>/Gpr88<tm1.1(cre/GFP)Rpa> PMID:23064379; Gpr88<tm1.2Ics>/Gpr88<tm1.2Ics> PMID:26188600
- Gpx6: Gpx6<em1(IMPC)J>/Gpx6<em1(IMPC)J>
- Gramd2b: Gramd2b<em1(IMPC)J>/Gramd2b<em1(IMPC)J>
- Gria1: Gria1<tm1Rsp>/Gria1<tm1Rsp> PMID:11404432; Gria1<tm1Erk>/Gria1<tm1Erk> PMID:11404432; Gria1<tm1Rsp>/Gria1<tm1Rsp> PMID:20699120; 2 more
- Grid2: Grid2<Lc>/Grid2<+> PMID:9767169
- Grik1: Grik1<tm1b(KOMP)Mbp>/Grik1<tm1b(KOMP)Mbp>
- Grik3: Grik3<em1(IMPC)Mbp>/Grik3<em1(IMPC)Mbp>
- Grin1: Grin1<tm1.1Slab>/Grin1<+> PMID:12657691; Grin1<Rgsc174>/Grin1<+>; Grin1<tm1.1Phs>/Grin1<+> PMID:10729336; 1 more
- Grm6: Grm6<tm1b(EUCOMM)Wtsi>/Grm6<tm1b(EUCOMM)Wtsi>
- Grm7 (glutamate receptor, metabotropic 7): Grm7<em1(IMPC)H>/Grm7<em1(IMPC)H>
- gro48: gro48/gro48 PMID:12955145
- gro50: gro50/gro50 PMID:12955145
- Grxcr1 (glutaredoxin, cysteine rich 1): Grxcr1<em1(IMPC)J>/Grxcr1<em1(IMPC)J>
- Gsg1l: Gsg1l<em1(IMPC)J>/Gsg1l<em1(IMPC)J>
- Gsk3a: Gsk3a<tm1a(EUCOMM)Hmgu>/Gsk3a<+>
- Gtf2ird1: Gtf2ird1<tm1Hrd>/Gtf2ird1<tm1Hrd> PMID:22198572
- Gtpbp2: Gtpbp2<tm1b(KOMP)Mbp>/Gtpbp2<tm1b(KOMP)Mbp>
- Gulo: Gulo<em1(IMPC)Ccpcz>/Gulo<em1(IMPC)Ccpcz>
- Gy (gyro deletion region): Gy/Y PMID:3460077
- H1f10: H1f10<tm1.1(KOMP)Vlcg>/H1f10<+>
- hael: hael/hael
- hb: hb/hb
- Hcar1: Hcar1<em1(IMPC)Ccpcz>/Hcar1<em1(IMPC)Ccpcz>
- Hddc2: Hddc2<em1(IMPC)H>/Hddc2<em1(IMPC)H>
- Hdgfl3: Hdgfl3<em1(IMPC)Tcp>/Hdgfl3<em1(IMPC)Tcp>
- Hip1: Hip1<em1(IMPC)Hmgu>/Hip1<em1(IMPC)Hmgu>
- Hirip3: Hirip3<tm1.1(KOMP)Mbp>/Hirip3<tm1.1(KOMP)Mbp>
- Hivep2 (human immunodeficiency virus type I enhancer binding protein 2): Hivep2<tm1Sis>/Hivep2<tm1Sis> PMID:23389689
- Hmbs (hydroxymethylbilane synthase): Hmbs<tm1b(EUCOMM)Hmgu>/Hmbs<+>
- Hmcn1 (hemicentin 1): Hmcn1<em1(IMPC)J>/Hmcn1<em1(IMPC)J>
- Hmg20a: Hmg20a<em1(IMPC)J>/Hmg20a<+>
- Hmx2: Hmx2<tm1Tlu>/Hmx2<tm1Tlu> PMID:11748138
- Hmx3: Hmx3<tm1Ebo>/Hmx3<tm1Ebo> PMID:9389661; Hmx3<tm1Tlu>/Hmx3<tm1Tlu> PMID:9435283; Hmx3<tm2Tlu>/Hmx3<tm2Tlu> PMID:9435283
- Hoga1: Hoga1<em1(IMPC)Bay>/Hoga1<em1(IMPC)Bay>
- Hook3: Hook3<tm1b(NCOM)Mfgc>/Hook3<tm1b(NCOM)Mfgc>
- Hpca: Hpca<em1(IMPC)H>/Hpca<em1(IMPC)H>
- Hps5: Hps5<em1(IMPC)J>/Hps5<em1(IMPC)J>
- Hps6: Hps6<em1(IMPC)Tcp>/Hps6<em1(IMPC)Tcp>
- Hpse2: Hpse2<em1(IMPC)J>/Hpse2<+>
- Hsd17b11: Hsd17b11<tm1.1(KOMP)Vlcg>/Hsd17b11<tm1.1(KOMP)Vlcg>
- Hspb8: Hspb8<em1(IMPC)J>/Hspb8<em1(IMPC)J>
- Hspb9: Hspb9<em1(IMPC)J>/Hspb9<em1(IMPC)J>
- Htr1b: Htr1b<tm1.1(KOMP)Vlcg>/Htr1b<+>
- Htr2c (5-hydroxytryptamine (serotonin) receptor 2C): Htr2c<tm1Jke>/Y PMID:19038216
- Htt: Htt<tm1Mfc>/Htt<tm1Mfc> PMID:17239451; Htt<tm1Hay>/Htt<+> PMID:7774020
- Idh3b (isocitrate dehydrogenase 3 (NAD+) beta): Idh3b<em1(IMPC)J>/Idh3b<em1(IMPC)J>
- Ier5l: Ier5l<em1(IMPC)J>/Ier5l<em1(IMPC)J>
- Igf2bp1: Igf2bp1<Gt(OST33739)Lex>/Igf2bp1<Gt(OST33739)Lex> PMID:15121863; Igf2bp1<em1(IMPC)J>/Igf2bp1<+>
- Iglon5 (IgLON family member 5): Iglon5<em1(IMPC)Mbp>/Iglon5<em1(IMPC)Mbp> PMID:38370417
- Igsf11: Igsf11<tm1b(KOMP)Wtsi>/Igsf11<tm1b(KOMP)Wtsi>
- Igsf9b: Igsf9b<em1(IMPC)J>/Igsf9b<em1(IMPC)J>
- Il1rl2: Il1rl2<em1(IMPC)Mbp>/Il1rl2<em1(IMPC)Mbp>
- Ilk: Ilk<tm1.1(KOMP)Vlcg>/Ilk<+>
- Impa1: Impa1<tm1Lex>/Impa1<tm1Lex> PMID:17460611; Impa1<Rgsc01846>/Impa1<Rgsc01846> PMID:24554717
- Ing2: Ing2<tm1.1(KOMP)Vlcg>/Ing2<+>
- Inhbb: Inhbb<tm1b(EUCOMM)Hmgu>/Inhbb<tm1b(EUCOMM)Hmgu>
- Insyn2b: Insyn2b<em1(IMPC)J>/Insyn2b<em1(IMPC)J>
- Iqch: Iqch<em1(IMPC)J>/Iqch<em1(IMPC)J>
- Irf3: Irf3<em1(IMPC)Mbp>/Irf3<em1(IMPC)Mbp>
- Itgb1: Itgb1<em1(IMPC)Bay>/Itgb1<+>
- Itsn2: Itsn2<tm1.1(KOMP)Vlcg>/Itsn2<tm1.1(KOMP)Vlcg>
- Iws1: Iws1<em1(IMPC)J>/Iws1<+>
- Jak3: Jak3<em1(IMPC)Mbp>/Jak3<+>
- Jakmip2: Jakmip2<em1(IMPC)J>/Jakmip2<em1(IMPC)J>
- Jpt1: Jpt1<em1(IMPC)J>/Jpt1<em1(IMPC)J>
- Jun: Jun<em1(IMPC)Mbp>/Jun<+>
- Kalrn: Kalrn<tm1Ppen>/Kalrn<tm1Ppen> PMID:19625617
- Kbtbd7: Kbtbd7<tm1.1(KOMP)Vlcg>/Kbtbd7<tm1.1(KOMP)Vlcg>
- Kcnab2: Kcnab2<em1(IMPC)Mbp>/Kcnab2<em1(IMPC)Mbp>
- Kcnb1: Kcnb1<tm1b(EUCOMM)Hmgu>/Kcnb1<tm1b(EUCOMM)Hmgu>
- Kcnb2: Kcnb2<em1(IMPC)J>/Kcnb2<em1(IMPC)J>
- Kcnc1: Kcnc1<em4(IMPC)H>/Kcnc1<em4(IMPC)H>
- Kcnc3: Kcnc3<em1(IMPC)J>/Kcnc3<em1(IMPC)J>; Kcnc3<em1(IMPC)Bay>/Kcnc3<em1(IMPC)Bay>
- Kcnd3: Kcnd3<em1(IMPC)J>/Kcnd3<em1(IMPC)J>
- Kcne1: Kcne1<tm1Sfh>/Kcne1<tm1Sfh> PMID:8982171; Kcne1<tm1b(EUCOMM)Hmgu>/Kcne1<tm1b(EUCOMM)Hmgu>
- Kcnf1: Kcnf1<em1(IMPC)H>/Kcnf1<em1(IMPC)H>
- Kcng2: Kcng2<em1(IMPC)Bay>/Kcng2<em1(IMPC)Bay>
- Kcnh1: Kcnh1<tm1.1Ruf>/Kcnh1<tm1.1Ruf> PMID:23424202
- Kcnh3: Kcnh3<tm1.1(KOMP)Vlcg>/Kcnh3<tm1.1(KOMP)Vlcg>
- Kcnip3: Kcnip3<tm1Bux>/Kcnip3<tm1Bux> PMID:14534243
- Kcnj3 (potassium inwardly-rectifying channel, subfamily J, member 3): Kcnj3<tm1.1(KOMP)Vlcg>/Kcnj3<tm1.1(KOMP)Vlcg>
- Kcnj6: Kcnj6<em1(IMPC)H>/Kcnj6<em1(IMPC)H>
- Kcnmb4: Kcnmb4<em1(IMPC)Mbp>/Kcnmb4<em1(IMPC)Mbp>
- Kcnq1: Kcnq1<tm2Kpfe>/Kcnq1<tm2Kpfe> PMID:15498462; Kcnq1<tm1Kpfe>/Kcnq1<tm1Kpfe> PMID:11226272; Kcnq1<tm1Apf>/Kcnq1<tm1Apf> PMID:11120752
- Kcnq3: Kcnq3<em1(IMPC)H>/Kcnq3<em1(IMPC)H>
- Kcnt1: Kcnt1<em8Frk>/Kcnt1<em8Frk> PMID:33113364; Kcnt1<em1Pqt>/Kcnt1<em1Pqt> PMID:36173683
- Kctd9: Kctd9<em1(IMPC)J>/Kctd9<em1(IMPC)J>
- Kdm3a (lysine (K)-specific demethylase 3A): Kdm3a<em1(IMPC)Mbp>/Kdm3a<em1(IMPC)Mbp>
- Keg1: Keg1<tm1b(KOMP)Mbp>/Keg1<tm1b(KOMP)Mbp>
- Khdrbs3: Khdrbs3<tm1b(EUCOMM)Hmgu>/Khdrbs3<tm1b(EUCOMM)Hmgu>
- Kif13a (kinesin family member 13A): Kif13a<em1(IMPC)Mbp>/Kif13a<em1(IMPC)Mbp>
- Kif1b: Kif1b<tm1b(KOMP)Wtsi>/Kif1b<+>
- Kif26b: Kif26b<tm2b(KOMP)Wtsi>/Kif26b<+>
- Kif2a (kinesin family member 2A): Kif2a<em1(IMPC)Mbp>/Kif2a<+>
- Kif3c: Kif3c<tm1.1(KOMP)Vlcg>/Kif3c<+>
- Kifc1: Kifc1<em1(IMPC)Bay>/Kifc1<em1(IMPC)Bay>
- Klf7: Klf7<tm1b(EUCOMM)Hmgu>/Klf7<+>
- Klhdc10: Klhdc10<em1(IMPC)J>/Klhdc10<em1(IMPC)J>
- Klhl9: Klhl9<em1(IMPC)J>/Klhl9<em1(IMPC)J>
- Kri1: Kri1<em1(IMPC)J>/Kri1<+>
- Krt80: Krt80<em1(IMPC)J>/Krt80<em1(IMPC)J>
- Krtap9-3: Krtap9-3<em1(IMPC)Bay>/Krtap9-3<+>
- Kyat1: Kyat1<tm1b(KOMP)Wtsi>/Kyat1<+>
- Lamtor4 (late endosomal/lysosomal adaptor, MAPK and MTOR activator 4): Lamtor4<em1(IMPC)Ccpcz>/Lamtor4<+>
- Lclat1: Lclat1<tm1Yugs>/Lclat1<tm1Yugs> PMID:20674860
- Lcorl: Lcorl<em1(IMPC)J>/Lcorl<em1(IMPC)J>
- Ldaf1: Ldaf1<em1(IMPC)Kmpc>/Ldaf1<em1(IMPC)Kmpc>
- Lemd3: Lemd3<em1(IMPC)Bay>/Lemd3<+>
- Lgals8: Lgals8<Gt(OST314218)Lex>/Lgals8<Gt(OST314218)Lex>
- Lgi4: Lgi4<tm1.1(KOMP)Vlcg>/Lgi4<+>
- Liat1 (ligand of ATE1): Liat1<tm1.1(KOMP)Vlcg>/Liat1<tm1.1(KOMP)Vlcg>
- Limk1: Limk1<tm1Zpj>/Limk1<tm1Zpj> PMID:12123613
- Lipe: Lipe<tm1b(KOMP)Wtsi>/Lipe<tm1b(KOMP)Wtsi>
- Lmo1: Lmo1<tm1b(KOMP)Mbp>/Lmo1<tm1b(KOMP)Mbp>
- Lmtk3: Lmtk3<tm1Tya>/Lmtk3<tm1Tya> PMID:24760852
- Lmx1a: Lmx1a<dr-2J>/Lmx1a<dr-2J>; Lmx1a<dr-kjmi>/Lmx1a<dr-kjmi> PMID:17019651; Lmx1a<dr-J>/Lmx1a<dr-J>; 5 more
- Lnpk: Lnpk<em1(IMPC)Bay>/Lnpk<em1(IMPC)Bay>
- Loxl4: Loxl4<tm1.1(KOMP)Vlcg>/Loxl4<tm1.1(KOMP)Vlcg>
- Lpar5: Lpar5<tm1Zcv>/Lpar5<tm1Zcv> PMID:23039190
- Lpar6 (lysophosphatidic acid receptor 6): Lpar6<tm1.1(KOMP)Vlcg>/Lpar6<tm1.1(KOMP)Vlcg>
- Lpcat1: Lpcat1<tm1b(EUCOMM)Hmgu>/Lpcat1<tm1b(EUCOMM)Hmgu>
- Lrit3: Lrit3<em1(IMPC)Mbp>/Lrit3<em1(IMPC)Mbp>
- Lrrc3: Lrrc3<tm1b(EUCOMM)Hmgu>/Lrrc3<tm1b(EUCOMM)Hmgu>
- Lrrc4 (leucine rich repeat containing 4): Lrrc4<tm1Lex>/Lrrc4<tm1Lex> PMID:17973922
- Lrrc41: Lrrc41<em1(IMPC)J>/Lrrc41<em1(IMPC)J>
- Lrrc4b: Lrrc4b<tm1Lex>/Lrrc4b<tm1Lex> PMID:31166939
- Lrrtm1: Lrrtm1<em1(IMPC)Mbp>/Lrrtm1<em1(IMPC)Mbp>
- Lrrtm2: Lrrtm2<em1(IMPC)Mbp>/Lrrtm2<em1(IMPC)Mbp>
- Lsm1: Lsm1<tm1b(EUCOMM)Hmgu>/Lsm1<tm1b(EUCOMM)Hmgu>
- M4.8.4Djba: M4.8.4Djba/M4.8.4Djba<+> PMID:14499351
- Macrod2: Macrod2<tm1.1(KOMP)Vlcg>/Macrod2<+>; Macrod2<tm1.1(KOMP)Vlcg>/Macrod2<tm1.1(KOMP)Vlcg>
- Mafb: Mafb<kr>/Mafb<kr>
- Map6: Map6<tm1Job>/Map6<tm1Job> PMID:12231625; Map6<tm1Job>/Map6<+> PMID:23002183; Map6<tm1Job>/Map6<tm1Job> PMID:23002183
- Map7d1: Map7d1<em1(IMPC)J>/Map7d1<+>
- Mapk15: Mapk15<tm1b(EUCOMM)Hmgu>/Mapk15<tm1b(EUCOMM)Hmgu>
- Mapt: Mapt<tm2.1Cole>/Mapt<tm2.1Cole> PMID:21492964
- Marchf6: Marchf6<tm1b(EUCOMM)Hmgu>/Marchf6<tm1b(EUCOMM)Hmgu>
- Marco: Marco<tm2b(EUCOMM)Hmgu>/Marco<tm2b(EUCOMM)Hmgu>
- Mark4: Mark4<Gt(XG191)Byg>/Mark4<Gt(XG191)Byg> PMID:22992738
- Masp1: Masp1<tm1.1(KOMP)Vlcg>/Masp1<tm1.1(KOMP)Vlcg>
- Mast3: Mast3<tm1.1(KOMP)Wtsi>/Mast3<tm1.1(KOMP)Wtsi>
- Mcoln3: Mcoln3<Va>/Mcoln3<+>; Mcoln3<Va>/Mcoln3<Va>
- Mecp2: Mecp2<tm3.1Jae>/Y PMID:19225110
